microRNA set: protein binding involved in heterotypic cell-cell adhesion (GO:0086080)
Species: Homo sapiens
Database: miEAA, GO Annotations indirect mature

microRNAs (107):
hsa-miR-1287-3p hsa-miR-6736-5p hsa-miR-5684 hsa-miR-548bb-5p hsa-miR-4701-3p hsa-miR-548av-5p hsa-miR-1260a hsa-miR-4460 hsa-miR-548ak hsa-miR-942-5p hsa-miR-6817-3p hsa-miR-3943 hsa-miR-6718-5p hsa-miR-8071 hsa-miR-876-3p hsa-miR-4659b-3p hsa-miR-4756-3p hsa-miR-17-5p hsa-miR-6769a-3p hsa-miR-6873-3p hsa-miR-6833-3p hsa-miR-93-5p hsa-miR-548d-5p hsa-miR-548au-5p hsa-miR-20a-5p
hsa-miR-548c-5p hsa-miR-323a-5p hsa-miR-6756-5p hsa-miR-559 hsa-miR-4259 hsa-miR-519d-3p hsa-miR-6885-3p hsa-miR-21-5p hsa-miR-548h-5p hsa-miR-192-5p hsa-miR-6880-5p hsa-miR-511-5p hsa-miR-7110-3p hsa-miR-3689d hsa-miR-625-3p hsa-miR-6741-5p hsa-miR-6777-3p hsa-miR-4708-5p hsa-miR-4744 hsa-miR-140-5p hsa-miR-548ad-5p hsa-miR-548ae-5p hsa-miR-141-5p hsa-miR-630 hsa-miR-6731-3p
hsa-miR-3165 hsa-miR-6745 hsa-miR-6792-5p hsa-miR-106a-5p hsa-miR-4509 hsa-miR-548ay-5p hsa-miR-548b-5p hsa-miR-4753-3p hsa-miR-548w hsa-miR-548ab hsa-miR-130b-5p hsa-miR-1293 hsa-miR-6830-3p hsa-miR-548i hsa-miR-615-3p hsa-miR-4483 hsa-miR-548ar-5p hsa-miR-5590-3p hsa-miR-548as-5p hsa-miR-4536-5p hsa-miR-548j-5p hsa-miR-548aq-5p hsa-miR-203b-5p hsa-miR-4659a-3p hsa-miR-6805-3p
hsa-miR-5691 hsa-miR-4768-5p hsa-miR-142-5p hsa-miR-548y hsa-miR-7847-3p hsa-miR-548ap-5p hsa-miR-4323 hsa-miR-1245a hsa-miR-2355-5p hsa-miR-106b-5p hsa-miR-1260b hsa-miR-3121-5p hsa-miR-1251-5p hsa-miR-6783-5p hsa-miR-532-3p hsa-miR-363-5p hsa-miR-4286 hsa-miR-1262 hsa-miR-505-3p hsa-miR-6766-5p hsa-miR-1224-3p hsa-miR-548l hsa-miR-548k hsa-miR-3679-3p hsa-miR-3613-3p
hsa-miR-8054 hsa-miR-548o-5p hsa-miR-6875-3p hsa-miR-548a-5p hsa-miR-6851-5p hsa-miR-20b-5p hsa-miR-548am-5p
